Organism: Staphylococcus aureus USA300
Source: iModulonDB, dataset staph_precise
Method: independent component analysis of an RNA expression compendium

Member genes:
- mycA (USA300HOU_RS00555): oleate hydratase [Function unknown]
- USA300HOU_RS00575: L-lactate permease [Energy production and conversion]
- deoD (USA300HOU_RS00720): purine-nucleoside phosphorylase [Nucleotide transport and metabolism]
- adhE (USA300HOU_RS00795): bifunctional acetaldehyde-CoA/alcohol dehydrogenase [Energy production and conversion]
- pflB (USA300HOU_RS01150): formate acetyltransferase [Energy production and conversion]
- pflA (USA300HOU_RS01155): pyruvate formate-lyase-activating enzyme [Post-translational modification, protein turnover, and chaperones]
- dppA (USA300HOU_RS01220): nickel ABC transporter substrate-binding protein [Amino acid transport and metabolism]
- yeaO (USA300HOU_RS01225): hypothetical protein [Function unknown]
- USA300HOU_RS01230: hypothetical protein
- USA300HOU_RS01235: nitric oxide dioxygenase [Energy production and conversion]
- ytfE (USA300HOU_RS01345): iron-sulfur cluster repair protein ScdA [Cell cycle control, cell division, chromosome partitioning]
- adhP (USA300HOU_RS03215): zinc-dependent alcohol dehydrogenase [Energy production and conversion]
- USA300HOU_RS04455: hypothetical protein
- cydA (USA300HOU_RS05410): cytochrome ubiquinol oxidase subunit I [Energy production and conversion]
- cydB (USA300HOU_RS05415): cytochrome D ubiquinol oxidase subunit II [Energy production and conversion]
- argF (USA300HOU_RS05860): ornithine carbamoyltransferase [Amino acid transport and metabolism]
- arcC (USA300HOU_RS05865): carbamate kinase 1 [Amino acid transport and metabolism]
- shetA (USA300HOU_RS05880): permease [Inorganic ion transport and metabolism]
- USA300HOU_RS05895: hemolytic protein
- norB (USA300HOU_RS07345): quinolone resistance protein NorB [Inorganic ion transport and metabolism]
- ykbA (USA300HOU_RS07350): amino acid permease [Amino acid transport and metabolism]
- ilvA (USA300HOU_RS07355): serine/threonine dehydratase [Amino acid transport and metabolism]
- alD (USA300HOU_RS07360): alanine dehydrogenase [Amino acid transport and metabolism]
- USA300HOU_RS07375: sulfite reductase subunit alpha [Function unknown]
- usp1 (USA300HOU_RS09070): universal stress protein UspA [Signal transduction mechanisms]
- noS (USA300HOU_RS10395): nitric oxide synthase oxygenase [Coenzyme transport and metabolism]
- USA300HOU_RS10730: hypothetical protein
- semB (USA300HOU_RS12720): MFS transporter [Inorganic ion transport and metabolism]
- yhbJ (USA300HOU_RS12725): multidrug efflux protein [Defense mechanisms]
- narK (USA300HOU_RS12915): MFS transporter [Inorganic ion transport and metabolism]
- narG (USA300HOU_RS12960): nitrate reductase subunit alpha [Energy production and conversion]
- USA300HOU_RS12995: hypothetical protein
- opucD (USA300HOU_RS13255): amino acid ABC transporter permease [Amino acid transport and metabolism]
- opucC (USA300HOU_RS13260): amino acid transporter [Amino acid transport and metabolism]
- opucB (USA300HOU_RS13265): choline ABC transporter permease [Amino acid transport and metabolism]
- opucA (USA300HOU_RS13270): glycine/betaine ABC transporter ATP-binding protein [Amino acid transport and metabolism]
- USA300HOU_RS13670: N-acetyltransferase [Function unknown]
- cidA (USA300HOU_RS13780): holin-like protein CidA [Function unknown]
- clpL (USA300HOU_RS13830): ATP-dependent Clp protease ATP-binding subunit [Post-translational modification, protein turnover, and chaperones]
- nrdG (USA300HOU_RS14195): anaerobic ribonucleoside-triphosphate reductase activating protein [Post-translational modification, protein turnover, and chaperones]
- nrdD (USA300HOU_RS14200): anaerobic ribonucleoside-triphosphate reductase [Nucleotide transport and metabolism]
- USA300HOU_RS14685: transcriptional regulator [Transcription]
- USA300HOU_RS14690: hypothetical protein [Function unknown]
- USA300HOU_RS14695: hypothetical protein [Function unknown]
- USA300HOU_RS14895: hypothetical protein

iModulon: component 2 iModulon
Category: Uncharacterized
